Organism: Homo sapiens
Source: Harmonizome dataset Pathway Commons Protein-Protein Interactions
Set type: interacting protein
Association: protein-protein associations from low-throughput or high-throughput protein-protein interaction data
Measurement: association by data aggregation

Genes (1228):
HLA-A, POLR2D, TRMT6, RBM39, SSR4, FBL, EIF4A3, ARHGAP21, MED14, ANXA2, IQGAP1, L1CAM, AZGP1, IGF2BP3, HNRNPL, EIF3D, PSMC6, CAPN1, FTSJ3, HEXA, LRP1B, VCP, EGFR, CSDE1, CCAR1,
CNOT9, EIF5A, UBL4A, CLTCL1, LGALS1, COL1A2, POLR2H, ACTC1, ECPAS, UBA52, GNB2, RAB2B, UBA1, CD44, RBM34, CAV1, FLNA, SERPINH1, AHSA1, DLD, DUT, IDH2, RC3H2, SLC3A2, PRPF8,
EIF2S1, H2AX, SGPL1, LEO1, POLR1B, SNRPF, POLR2C, RCN1, MYH9, PACS1, RFC2, PUF60, EIF2AK2, MED31, UQCRC2, PRNP, TRIM21, ASF1A, PSMB2, ESYT1, DDX39B, EIF3C, C18orf32, IMPDH2, DNAJC10,
ARHGEF6, HTATSF1, LDHA, PCBP1, HDAC5, RAB14, ELAVL1, TRMT2A, GABARAPL2, RAP1A, PYCR2, CLIC4, ERLEC1, HSP90B1, EIF2AK4, AGO2, TMOD3, DGKE, SPTBN1, CANX, MOB1A, CSNK2A1, HDAC2, CD2BP2, AP2B1,
ACTA2, TOR1A, ARPC4, S100A4, IHH, KPNB1, KARS1, RPL5, PPP1CA, TRIM25, SNRPG, ITGA2, CSNK1A1L, HNRNPD, CSE1L, WBP2, RAB2A, H2AC21, NOLC1, HNRNPDL, FXR1, PC, CDK7, HNRNPAB, PDIA6,
LLGL2, TMC1, HNRNPR, SRSF4, NIPSNAP2, ZCCHC3, SEC23A, ELF3, RPS4Y1, RPL28, CHUK, SPIN3, H2BC17, NOM1, DDX1, KRT1, RPS7, ELL2, PA2G4, ITM2B, MSI2, DYNC1H1, XRCC5, FEZ1, CTNNB1,
PFKL, TIMM9, ACTBL2, HSPA7, RPS29, TRMT61A, KEAP1, HSP90AA2P, RO60, RPLP1, ITGB1, TPM1, RPS4X, PFN1, RPS3, PRPH, HSPE1, RAP2C, ZNF787, G3BP2, TACSTD2, ATP5F1B, SEC24C, RPL11, COX4I1,
SIRT7, HIBCH, PAK2, CKAP4, BTF3, SNRNP200, CTPS1, PLOD1, SART1, KRT19, ACAA2, CPM, RPP30, RPL21, POP5, EZH2, CPSF1, RPL27A, GPX8, MPHOSPH10, SPTAN1, MARS1, ARF4, PKLR, TPM4,
EEF1B2, VARS2, ATG7, SLC25A13, MED21, CNOT12, SF3A1, NRF1, NOP56, TSR1, NIPSNAP1, RPS15A, TJP1, KRT8, MED17, HYOU1, RPAP2, MAPK1, RAB10, UBQLN1, DDX21, DBR1, RARS1, HSPA4, QARS,
ME2, MED29, HSPH1, DCD, HSPB1, PPIB, LIMA1, RTRAF, MDM2, CNOT2, P3H3, FBXO6, HNRNPK, CAPRIN1, PLK1, PSMD9, GOT1, USP39, LGALS3, CAD, EIF4H, CDK1, KRT6C, ATP2A3, TIMM44,
PRKAR2A, TARDBP, SRP9, PRXL2A, GPKOW, HSPA8, MED15, ASPH, EEF1A2, MOGS, MED27, RNF2, RPS3A, DDX39A, DHX30, COL1A1, NARS1, RPS13, SSB, POLR2G, MYO1C, KRT18, HNRNPA0, ACLY, RPL23,
SOD2, B2M, TUT4, MTPN, ANXA5, UBC, RBM14, NACA, NFKB1, DKC1, TRA2A, POLR2B, SPATS2L, XPO5, TGM1, CUL2, POFUT1, CLNS1A, EIF5B, BAG3, SNRPD1, TNPO2, GUCY2F, FGFBP1, TUBA1B,
APOA4, KRT5, NME2P1, CCT2, CMBL, NEDD4, GLA, RTN4, CNOT1, RPL36, GANAB, ARF3, SNRPC, EBNA1BP2, RPL6, RANBP9, TFAM, SFXN1, SNRNP27, JUP, CD59, DNAJB11, THRAP3, FARP1, CKB,
GTF2I, EIF2S2, AGL, CLIC1, TTBK2, KRT6B, SRSF9, TUBA1C, EIF4E, S100A9, GTPBP4, EIF4G1, PRKDC, RC3H1, HK1, PDIA4, MED1, COPRS, LMAN1, RPL12, FIS1, ZC3H4, RBM28, RBM4B, KRT6A,
NIF3L1, EEF1G, TMEM214, DAP3, RPL35A, PPFIA3, CD109, EIF4A2, IGF2BP2, TXNDC5, MSN, SPINDOC, SDF2L1, APOA2, PFN2, MARCKS, PPP2R2D, RPL13A, PYGL, DHX9, TSLIG3A, PRPF38B, UBD, ENO2, RPL4,
SMARCB1, POLR3A, ITGA3, PUS1, ILF2, HEBP2, KCNAB1, TUBA8, RPL23A, PHB2, RBBP4, DGKZ, FLOT1, TGM3, HSP90AB1, PLOD3, FN1, SF3B5, XRN2, HADHA, COPG1, HSDL2, TFB2M, EPRS1, CPA1,
KYAT3, RPL26, IMMT, RPN1, ARG1, ATP6V1G2, KRT76, CDK5, ESF1, RPS24, UBE2L3, RPL7A, ARRB2, RUVBL2, BZW1, CLTA, KRT78, TUFM, DHX15, PGM2, SRSF5, MED19, PPP1R12A, DSG4, RPL14,
NUP88, KRT10, SDHA, ITPR3, RPL22, MPRIP, PRPF6, TAGLN2, KRT71, RPL8, SMARCC2, MED18, ABHD10, HNRNPA1, C1QBP, HNRNPH3, CIRBP, IDH1, ACTA1, RANBP6, PLRG1, GABARAP, KRT33B, CLTC, PEBP1,
ARR3, UBAP2L, ACAA1, RPTN, PTN, NAA10, SYNE1, PRP4K, NELFA, AIFM1, PCNA, CDK2, HMGB3, PYGB, IGF2BP1, BSG, USP10, FLG2, DAZAP1, PRPF19, TOP1, MED24, PSMA7, ROCK1, NEK9,
DUS3L, KRT77, SRSF3, NSUN2, VDAC3, POLR3C, DSP, CNDP2, LSM14A, DHX36, APLP1, NBR1, SQOR, NME1, STRAP, RAB1A, ETFA, RPL24, DDX54, TIAL1, P3H2, AKAP8, SDF2, PPM1B, TBC1D2B,
SF3B1, GRPEL1, HACD3, KRT85, IARS1, PPIF, CPS1, HEXIM1, MRPS12, BMI1, DLST, CPNE1, NOP9, SERPINB3, CNP, POLR2I, CTSD, CCT3, FAU, HSPA9, RPS14, CNOT10, POLR1G, DDX46, LYAR,
PRMT5, U2AF2, SNRPA, ARHGAP1, HNF4A, DDX6, CAP1, COPA, ANK2, RBM42, MTREX, DDX18, CKAP5, CCT7, MED25, DAGLB, MAP1B, YWHAE, DHH, SUB1, HNRNPLL, RPS10, RCN2, NUDT1, TUBB3,
PPP2R1A, MICU1, TAP2, SLC2A1, H1-5, ATF2, STOML2, TIA1, NONO, PCBP2, TMED10, DBN1, WDR1, RPS12, POLR1E, RAE1, TAF15, PKM, UBA5, H1-1, NAP1L4, EIF4B, APMAP, CNOT8, KRT7,
KPNA4, PSMA3, OPA1, TAP1, H1-0, LRP4, YAE1, RPL13, HDLBP, FASTKD2, MED11, SLC1A5, RAB11FIP5, MTHFD1, KRT31, HMGB2, RPL7, PON2, VAPA, HSPA1L, HDHD5, ZRANB2, RBM10, DARS1, DNAJA1,
VIM, RTCB, KHSRP, BCAP31, SLC25A6, PARP1, MOV10, RBMX, LRRC59, PABPC3, AHNAK, LRRC47, SNRPD3, PTBP1, HBA2, ANP32B, SEL1L, TCEAL4, HS2ST1, PAICS, ACTN4, BOLA2, DES, KRT3, PKP1,
ALDH7A1, GM2A, ACADVL, ALYREF, RPL18, CSTA, ANXA1, CHCHD1, UQCRC1, PCK2, P4HA3, C11orf68, MED30, PTPN1, PAIP2, POLR1A, U2AF1, TXNDC12, SF3B3, PRMT1, ERO1A, YBX1, NMT1, LARP1, WDR62,
SHMT2, WDR26, KHDRBS1, TXNL1, MED22, CPSF7, NUCLEOLIN, CWF19L1, RPS8, RGS3, UPF1, CDK13, KRT9, PABPN1, SARS1, P4HA2, PLCB3, ACTB, TPM3, CD1D, TJP2, MPP2, TSLIG3B, TRIM28, RUVBL1,
CSNK2A2, APOB, PFDN2, HSPD1, AFF4, APEX1, MPZL1, SUMO2, PSMB3, ABT1, CSPG4, ATP5PO, POLR2L, AHCY, MRPL16, BYSL, PTGES2, POLR3D, HSPA1B, CAPZA1, KRT14, RPS11, SF3B4, PDCD6, NAXE,
KANSL3, PRKCI, DPY30, PEG3, AIMP2, H4C6, RPS26, LRRC15, RPS28, MCM3, H1-2, POLR2F, ATIC, XRCC6, RPS18, ATP2A2, HKDC1, RRP12, NUP210, HADHB, POLR2E, CNOT11, MED13L, TMPO, DSC3,
TFG, EIF3A, NSDHL, MRPS23, FUT8, EIF3F, CXCR4, RPS17, DCPH1, MED12, STK38, ASS1, FUBP1, STRBP, SRSF6, NCBP1, SSBP1, SQSTM1, CUL3, FUS, TG, GEMIN5, CNOT6L, POLR2A, TRMT112,
ARRB1, RMDN1, SDC3, SND1, SRSF10, PRDX6, CARM1, RPL35, U2SURP, DOK1, RPL31, CDC5L, ABAT, PFKP, TAB1, AFG3L2, THOC6, MED20, ITGA5, USP5, RPS16, UBQLN2, DHX16, EEF2, ACTG2,
SPIN1, BCLAF1, SLC25A3, YWHAQ, DRG1, RPL38, KIF26A, S100A10, HEXIM2, MED10, MYL12B, GPN3, ACO2, KRT16, PRDX3, CALD1, TSN, ATP1A1, TPD52L2, EWSR1, GTPBP1, RPL10A, KRT75, MAP4, HNRNPH2,
VHL, G6PD, EHHADH, SMARCC1, FSCN1, PLOD2, UBB, RNMT, PSPC1, PCMT1, PPIA, VDAC1, SUN1, DGAT2L7P, GTF3C3, PEF1, FTO, AGO1, TOR1B, MED16, SFPQ, EIF4G3, RPS6, H1-10, SNRPB,
EXOSC3, MED7, PRDX1, PDXK, PSMA1, SRRM2, HNRNPA3, LIN7A, DSG1, TUBB4B, CLTB, HLA-B, HSD17B10, NOP10, CAMK2D, COLGALT2, LBR, PSMD2, AP2A1, YWHAZ, PLXNB2, MED13, MYL6, MYBBP1A, RPS23,
TUBA1A, SLC25A12, RPL10, ASNS, GTPBP10, CAND1, DTD1, SYNCRIP, PXN, SF3B2, GARS1, CTTN, KRT80, HNRNPA2B1, GUF1, MED23, PDIA2, RCBTB1, CNOT3, AARS1, RPL30, SLC25A5, DHRS2, GSN, PPP1R10,
RBM3, GLS, RAB7A, MED26, GAPDH, SIN3A, MAPT, TRPV4, NHERF1, CRTAP, MED4, FERMT2, PEG10, IK, ALDOA, VPS45, MCCC2, ATG4B, NEO1, PSMA5, PABPC1, HNRNPM, TCOF1, PSMB4, HNRNPC,
NPM1, RRP1, RPS20, RANBP2, DPF2, NOP2, YES1, POLR1C, MDH2, KRT35, PHGDH, YWHAH, ZNFX1, PRDX2, GPC6, MATR3, SHH, PPM1A, CDK8, LDHB, SUPV3L1, NPEPPS, PUS7, RPL19, LANCL1,
SNRNP70, MED28, FASN, SNRPD2, ALDH3A2, GLB1, NAP1L1, ZC3HAV1, PGD, ERO1B, CCDC124, MARK2, EXOSC4, RAB11B, RAN, HNRNPH1, ERH, SNRPE, WDR5, RPL3, AIMP1, RFC1, MYH1, NOC4L, TUBA4A,
AAMP, FTSJ1, DGKG, EZR, PPP3CB, TNRC6B, LMNA, DNM1, RPL32, ATR, NELFCD, POP1, HSD17B4, ERP29, MYDGF, RPS9, KRT2, SCAF4, VCL, OXSR1, SUMF2, RPL15, SEC22B, KRT82, HSPA5,
COL10A1, ABCF1, ANXA3, TMX1, RBMXL2, CCT4, SCYL2, NELFB, AP3D1, RECQL5, DNAJC9, RPS2, APOA1, ARPC5L, COLGALT1, VDAC2, CYC1, CDK3, AAK1, NKTR, HNRNPUL1, SFN, DDX5, RPN2, ITGB4,
KYNU, TCP1, LGALS3BP, EIF2S3, CDC73, TSR2, CD55, CDSN, PSMC1, SAG, YBX3, YWHAB, EIF3L, DNM1L, BCL2L2-PABPN1, DDX50, SERBP1, UBA2, SMU1, HSP90AA1, RPL27, WDR77, TRIM45, GLUD2, SRPRA,
NACA4P, FH, KRT24, ATG3, RFC4, CNOT7, DDOST, IRGQ, HNRNPF, DDX47, IPO5, STIP1, UGDH, HM13, SMN2, SLIRP, DDX24, SF3A3, LUC7L, TUBB1, CALM1, PPP1CC, ACAD9, ARF1, PSMD6,
MED8, PECR, GFAP, LRPPRC, PURA, TUBA3C, PFKFB3, VPS35, PHB1, HUWE1, TMEM160, CAPZB, PROCR, TUBB, ALDOC, CNGA3, SNRPB2, MED9, BASP1, MYH10, TKT, DAG1, IPO7, ALB, OTUB1,
GOT2, USP7, SRSF2, H2BC13, H3-3A, TTN, CTNNA1, GPI, PRKN, TPI1, FKBP10, JCHAIN, DSG2, EML4, IMP3, CDK19, PRDX5, TFPI, SUZ12, STBD1, MED6, TXN, HLA-C, CCT5, PTCH2,
SRSF1, PSMB6, YWHAG, ACOT9, FOLR1, MCAM, RCC1, EMG1, RHOC, TUBB2A, DDX55, ANP32A, POLRMT, CSNK2B, PGK1, CPSF2, CD276, KRT13, HNRNPU, S100A11, CTNND1, CAPZA2, ACTN1, ZC3H15, EIF4A1,
DDX3X, DHX29, PGAM1, FLNB, EFTUD2, PLIN3, RPL10L, POLR1F, TOX4, ATG16L1, APP, CALU, RAB11A, HMGB1, FKBP1A, OAT, SRP14, RPL17, UNC80, PRDX4, PABPC4, ATP5F1A, TMED9, DOK7, P3H1,
PRKCSH, ILF3, DYNC1LI1, FEN1, ZNF638, SMC1A, RSL1D1, RPS5, CHTOP, PIP4K2A, SRSF7, MIF, TUBB4A, ANKFY1, RPS19, EEF1A1, CTSA, UBR5, RPLP2, CPSF6, API5, CCT6A, ENO1, NME2, CSN2,
SRSF11, H2AC4, TAPBP, HSPA4L, GSTP1, TRAP1, EEF1D, NUDT21, ATG5, GRWD1, NOC3L, PDIA3, LUC7L3, TFRC, RPL34, INPP4B, RANGAP1, CALR, VAT1, LUC7L2, MCM5, ACAT1, POTEKP, CS, HSPA6,
GNAI2, DHX38, VTN, TNFRSF14, NUMA1, TRIP6, G3BP1, VSIG8, RPS25, RACK1, DDX17, CLU, CLPB, SURF4, AHSG, SMARCA4, POLR2J, CYCS, GPX7, RPLP0, GTF3C4, ENG, CFL1, H2BC21, NT5E,
SEC23B, PWP1, S100A2

Gene list: P4HB
prolyl 4-hydroxylase, beta polypeptide. This gene encodes the beta subunit of prolyl 4-hydroxylase, a highly abundant multifunctional enzyme that belongs to the protein disulfide isomerase family. When present as a tetramer consisting of two alpha and two beta subunits, this enzyme is involved in hydroxylation of prolyl residues in preprocollagen. This enzyme is also a disulfide isomerase containing two thioredoxin domains that catalyze the formation, breakage and rearrangement of disulfide bonds. Other known functions include its ability to act as a chaperone that inhibits aggregation of misfolded proteins in a concentration-dependent manner, its ability to bind thyroid hormone, its role in both the influx and efflux of S-nitrosothiol-bound nitric oxide, and its function as a subunit of the microsomal triglyceride transfer protein complex. [provided by RefSeq, Jul 2008] (NCBI Entrez Gene Database, 5034)
Link: http://www.ncbi.nlm.nih.gov/gene/5034
